# Cumulus granulosa cells, Ovary

Organism: Homo sapiens
Source: singleCellBase
Tissue: Ovary

Markers, PMID 31320652 (4):
- HTRA1 (HtrA serine peptidase 1)
- IGFBP2 (insulin like growth factor binding protein 2)
- IHH (Indian hedgehog signaling molecule)
- INHBB (inhibin subunit beta B)

Papers: Single-cell reconstruction of follicular remodeling in the Human adult ovary
